GO term: diphosphoinositol pentakisphosphate kinase activity
Species: Canis lupus familiaris
Database: Gene Ontology annotations
Description: Catalysis of the reaction: ATP + diphospho-1D-myo-inositol-pentakisphosphate = ADP + bis(diphospho)-1D-myo-inositol-tetrakisphosphate. The isomeric configurations of the diphospho-1D-myo-inositol-pentakisphosphate (PP-IP5) and bis(diphospho)-1D-myo-inositol-tetrakisphosphate (bis-PP-IP4) are unknown.
Identifier: GO:0000829
Synonyms: inositol heptakisphosphate kinase activity; PP-IP5 kinase activity
Parent terms: is a phosphotransferase activity, phosphate group as acceptor; is a inositol phosphate kinase activity
Child terms with annotated genes: 5-diphosphoinositol pentakisphosphate 1-kinase activity (2)
Aspect: molecular function
Evidence codes: IEA electronic annotation

Genes annotated directly (2):
- PPIP5K2 (diphosphoinositol pentakisphosphate kinase 2): enables, IEA
- PPIP5K1 (diphosphoinositol pentakisphosphate kinase 1): enables, IEA
